ovarian hyperstimulation syndrome
Caenorhabditis elegans, Alliance of Genome Resources disease annotations

An ovarian disease that is characterized by cystic enlargement of the ovaries and a fluid shift from the intravascular to the third space and has symptom abdominal pain, has symptom nausea and has symptom vomiting. This disease is an iatrogenic complication of assisted reproduction technology.

Identifier: DOID:5425
Synonyms: OHSS; ovarian hyperstimulation syndrome, familial gestational spontaneous; ovarian hyperstimulation syndromes; ovarian response to FSH stimulation; secondary Meig's syndrome
Parent terms: is a ovarian disease; is a syndrome
Evidence codes: IEA electronic annotation

Associated genes (9):
- dop-2 (Dopamine receptor 2): implicated via orthology, IEA based on Drd2 (Rno)
- fshr-1 (G-protein coupled receptors family 1 profile domain-containing protein): implicated via orthology, IEA based on FSHR (Hsa)
- mlt-11 (Papilin): marker via orthology, IEA based on TFPI (Hsa)
- nhr-114 (Nuclear hormone receptor 114): implicated via orthology, IEA based on Nr1h3 (Mmu)
- tag-290 (BPTI/Kunitz inhibitor domain-containing protein): marker via orthology, IEA based on TFPI (Hsa)
- ver-1 (Protein ver-1): marker via orthology, IEA based on Kdr (Rno)
- ver-3 (Tyrosine-protein kinase receptor ver-3): marker via orthology, IEA based on Kdr (Rno)
- ver-4 (Tyrosine-protein kinase receptor ver-4): marker via orthology, IEA based on Kdr (Rno)
- Y55F3BR.2 (BPTI/Kunitz inhibitor domain-containing protein;EB domain-containing protein): marker via orthology, IEA based on TFPI (Hsa)
